ERAD pathway
Xenopus laevis, Gene Ontology annotations

The protein catabolic pathway which targets endoplasmic reticulum (ER)-resident proteins for degradation by the cytoplasmic proteasome. It begins with recognition of the ER-resident protein, includes retrotranslocation (dislocation) of the protein from the ER to the cytosol, protein modifications necessary for correct substrate transfer (e.g. ubiquitination), transport of the protein to the proteasome, and ends with degradation of the protein by the cytoplasmic proteasome.

Identifier: GO:0036503
Synonyms: endoplasmic reticulum-associated degradation; protein degradation by ERAD
Parent terms: is a proteasomal protein catabolic process; is a response to endoplasmic reticulum stress; is a response to chemical
Child terms with annotated genes: retrograde protein transport, ER to cytosol (2)
Aspect: biological process
Evidence codes: IEA electronic annotation; ISS sequence or structural similarity

Genes annotated directly (4):
- dnajc10.S (DnaJ heat shock protein family (Hsp40) member C10 S homeolog): acts upstream of or within, ISS; IEA
- yod1.L (YOD1 deubiquitinase L homeolog): acts upstream of or within, ISS; IEA
- erlec1.S (endoplasmic reticulum lectin 1 S homeolog): acts upstream of or within, IEA; ISS
- aup1.S (AUP1, lipid droplet regulating VLDL assembly factor S homeolog): acts upstream of or within, IEA; ISS

Genes annotated directly: acts upstream of or within, ISS (5):
- bag6.L (BAG cochaperone 6 L homeolog)
- bag6.S (BAG cochaperone 6 S homeolog)
- syvn1.L (synoviolin 1 L homeolog)
- syvn1.S (synoviolin 1 S homeolog)
- vcp.S (valosin containing protein S homeolog)

Genes annotated directly: acts upstream of or within, IEA (17):
- ube2j1.S (ubiquitin conjugating enzyme E2 J1 S homeolog)
- ube4a.S (ubiquitination factor E4A S homeolog)
- tmub2.L (transmembrane and ubiquitin-like domain containing 2 L homeolog)
- ube2g2.L (ubiquitin conjugating enzyme E2 G2 L homeolog)
- ube4a.L (ubiquitination factor E4A L homeolog)
- ube2j1.L (ubiquitin conjugating enzyme E2 J1 L homeolog)
- edem1.L (ER degradation enhancing alpha-mannosidase like protein 1 L homeolog)
- dnajc10.L (DnaJ heat shock protein family (Hsp40) member C10 L homeolog)
- ube4b.L (ubiquitination factor E4B L homeolog)
- tmub1.S (transmembrane and ubiquitin-like domain containing 1 S homeolog)
- os9.S (osteosarcoma amplified 9, endoplasmic reticulum lectin S homeolog)
- wfs1.L (Wolfram syndrome 1 (wolframin) L homeolog)
- sel1l.L (SEL1L adaptor subunit of SYVN1 ubiquitin ligase L homeolog)
- man1b1.L (mannosidase, alpha, class 1B, member 1 L homeolog)
- os9.L (osteosarcoma amplified 9, endoplasmic reticulum lectin L homeolog)
- erlec1.L (endoplasmic reticulum lectin 1 L homeolog)
- ubxn8.L (UBX domain protein 8 L homeolog)

Further genes annotated to more specific terms (2):
- ufd1.L (ubiquitin recognition factor in ER associated degradation 1 L homeolog)
- ufd1.S (ubiquitin recognition factor in ER associated degradation 1 S homeolog)
